Phenotype: Prominent umbilicus
Species: Homo sapiens
Database: Human Phenotype Ontology gene annotations
Description: Abnormally prominent umbilicus (belly button).
Identifier: HP:0001544
Synonyms: Prominent belly button; Prominent navel
Parent terms: is a Abnormal umbilicus morphology

Genes with this phenotype in their diseases (7):
- AGPAT2 (1-acylglycerol-3-phosphate O-acyltransferase 2): congenital generalized lipodystrophy type 1 (OMIM:608594)
- BSCL2 (BSCL2 lipid droplet biogenesis associated, seipin): congenital generalized lipodystrophy type 2 (OMIM:269700)
- CAVIN1 (caveolae associated protein 1): congenital generalized lipodystrophy type 4 (OMIM:613327, 1/5)
- FGD1 (FYVE, RhoGEF and PH domain containing 1): Aarskog-Scott syndrome, X-linked (OMIM:305400, 2/5)
- KAT6A (lysine acetyltransferase 6A): autosomal dominant intellectual disability-craniofacial anomalies-cardiac defects syndrome (OMIM:616268, 1/5)
- LMNA (lamin A/C): Hutchinson-Gilford progeria syndrome (ORPHA:740, very frequent)
- ZMPSTE24 (zinc metallopeptidase STE24): Hutchinson-Gilford progeria syndrome (ORPHA:740, very frequent)
